Organism: Homo sapiens
Source: Enrichr library PFOCR Pathways 2023
Set type: genes read from a pathway figure of a published paper
Resource: https://pfocr.wikipathways.org/

Genes (33):
- APC (APC regulator of Wnt signaling pathway)
- AR (androgen receptor)
- BMPR2 (bone morphogenetic protein receptor type 2)
- CAT (catalase)
- CP (ceruloplasmin)
- EGFR (epidermal growth factor receptor)
- EPO (erythropoietin)
- FST (follistatin)
- GAS1 (growth arrest specific 1)
- HES1 (hes family bHLH transcription factor 1)
- HES5 (hes family bHLH transcription factor 5)
- IFNG (interferon gamma)
- IL2 (interleukin 2)
- IL3 (interleukin 3)
- IL6 (interleukin 6)
- LTBP1 (latent transforming growth factor beta binding protein 1)
- NCSTN (nicastrin)
- NLK (nemo like kinase)
- NODAL (nodal growth differentiation factor)
- NUMB (NUMB endocytic adaptor protein)
- PIM1 (Pim-1 proto-oncogene, serine/threonine kinase)
- PITX2 (paired like homeodomain 2)
- RAB23 (RAB23, member RAS oncogene family)
- SKP1 (S-phase kinase associated protein 1)
- SMAD4 (SMAD family member 4)
- SMO (smoothened, frizzled class receptor)
- SP1 (Sp1 transcription factor)
- STAM (signal transducing adaptor molecule)
- SUFU (SUFU negative regulator of hedgehog signaling)
- TGFBR1 (transforming growth factor beta receptor 1)
- THBS1 (thrombospondin 1)
- WNT11 (Wnt family member 11)
- ZIC2 (Zic family zinc finger 2)

Gene set: PMC4132015 F5
Study: PMC4132015
